SPIN1
Homo sapiens, miEAA, NPInter mature

microRNAs (64):
- hsa-miR-100-3p
- hsa-miR-125b-2-3p
- hsa-miR-127-3p
- hsa-miR-1275
- hsa-miR-1321
- hsa-miR-1323
- hsa-miR-137-3p
- hsa-miR-141-3p
- hsa-miR-142-3p
- hsa-miR-146a-3p
- hsa-miR-147a
- hsa-miR-181a-3p
- hsa-miR-181b-5p
- hsa-miR-181c-3p
- hsa-miR-181d-5p
- hsa-miR-186-3p
- hsa-miR-18b-3p
- hsa-miR-196a-3p
- hsa-miR-19a-3p
- hsa-miR-19b-1-5p
- hsa-miR-19b-2-5p
- hsa-miR-224-3p
- hsa-miR-2278
- hsa-miR-25-3p
- hsa-miR-27b-3p
- hsa-miR-299-3p
- hsa-miR-3138
- hsa-miR-3150a-3p
- hsa-miR-3175
- hsa-miR-3180-3p
- hsa-miR-323a-3p
- hsa-miR-363-3p
- hsa-miR-369-3p
- hsa-miR-373-3p
- hsa-miR-374a-3p
- hsa-miR-374b-3p
- hsa-miR-409-3p
- hsa-miR-409-5p
- hsa-miR-4262
- hsa-miR-4270
- hsa-miR-4318
- hsa-miR-450b-3p
- hsa-miR-489-3p
- hsa-miR-490-3p
- hsa-miR-495-3p
- hsa-miR-499a-3p
- hsa-miR-513b-5p
- hsa-miR-543
- hsa-miR-548b-3p
- hsa-miR-548o-3p
- hsa-miR-551b-3p
- hsa-miR-552-3p
- hsa-miR-590-3p
- hsa-miR-616-3p
- hsa-miR-625-3p
- hsa-miR-630
- hsa-miR-633
- hsa-miR-653-5p
- hsa-miR-656-3p
- hsa-miR-762
- hsa-miR-888-3p
- hsa-miR-892a
- hsa-miR-92a-1-5p
- hsa-miR-92b-3p
